GO term: dichotomous subdivision of terminal units involved in lung branching
Species: Gallus gallus
Database: Gene Ontology annotations
Description: The process in which a lung bud bifurcates.
Identifier: GO:0060448
Synonyms: bud bifurcation involved in lung branching
Parent terms: is a dichotomous subdivision of an epithelial terminal unit; part of epithelial tube branching involved in lung morphogenesis
Aspect: biological process
Evidence codes: IEA electronic annotation

Genes annotated directly (1):
- CTSH (cathepsin H): involved in, IEA
